Rdh10
Mus musculus, miEAA, NPInter mature

microRNAs (6):
mmu-miR-26b-3p, mmu-miR-291a-3p, mmu-miR-291b-3p, mmu-miR-335-3p, mmu-miR-880-3p, mmu-miR-96-5p
